Set: PMC2764428__F4
Species: Homo sapiens
Database: Harmonizome dataset PFOCR Pathway Figure Associations 2023
Description: MiRNA/TF-mediated regulatory pathway associated with tumorigenesis (Pathway Figure Optical Character Recognition, )
Study: PMC2764428
Link: https://pfocr.wikipathways.org/figures/PMC2764428__F4.html
Set type: pathway

Genes (15):
- BACH2 (BACH transcriptional regulator 2)
- BCL6 (BCL6 transcription repressor)
- E2F1 (E2F transcription factor 1)
- E2F3 (E2F transcription factor 3)
- EGR3 (early growth response 3)
- ETS1 (ETS proto-oncogene 1, transcription factor)
- HOXC8 (homeobox C8)
- KLF12 (KLF transcription factor 12)
- MYB (MYB proto-oncogene, transcription factor)
- MYC (MYC proto-oncogene, bHLH transcription factor)
- PAX3 (paired box 3)
- STAT3 (signal transducer and activator of transcription 3)
- TBP (TATA-box binding protein)
- TFAP2A (transcription factor AP-2 alpha)
- TP53 (tumor protein p53)
